Flavoxate
Homo sapiens, Enrichr library IDG Drug Targets 2022

Set type: protein targets of a drug or compound
Resource: https://drugcentral.org/

Genes (9):
- PDE4D (phosphodiesterase 4D)
- PDE8A (phosphodiesterase 8A)
- PDE7A (phosphodiesterase 7A)
- PDE7B (phosphodiesterase 7B)
- PDE4B (phosphodiesterase 4B)
- PDE4C (phosphodiesterase 4C)
- PDE4A (phosphodiesterase 4A)
- PDE8B (phosphodiesterase 8B)
- KCNH2 (potassium voltage-gated channel subfamily H member 2)
